Organism: Mus musculus
Source: MSigDB 2026.2.Mm, Mammalian Phenotype Ontology

Members (5):
Ldlr, Tmsb4x, Cacna1h, Lep, Vegfa

Set: MP_ABNORMAL_ARTERIOLE_MORPHOLOGY
any structural anomaly of the small diameter vessels that branch from the arteries and lead to the capillaries
Exact source: MP:0004112
